Organism: Homo sapiens
Source: Enrichr library HMDB Metabolites
Set type: enzymes and proteins linked to a metabolite
Resource: http://www.hmdb.ca/downloads

Genes (27):
SUCLG1, P4HA1, P4HA3, PLOD2, SDHD, TMLHE, P3H3, PLOD3, P3H2, ALDH5A1, SDHA, SLC25A10, SDHB, SUCLG2, P3H1, OXCT1, SLC13A3, BBOX1, ASPH, SUCLA2, PLOD1, HSD17B6, OXCT2, P4HA2, PHYH,
HIF1AN, SDHC

Set: Succinic acid (HMDB00254)
